PMC6719800-NIHMS1538149-supplement-2.xlsx-D GSK-LSD1 DOWN TFs-GeneName
Homo sapiens, Enrichr library Rummagene signatures

Study: PMC6719800
Set type: gene sets mined from supplementary tables of open-access papers
Resource: https://rummagene.com/

Labelled down (39):
- ARID5B (AT-rich interaction domain 5B)
- CREB3L2 (cAMP responsive element binding protein 3 like 2)
- CSRNP3 (cysteine and serine rich nuclear protein 3)
- DZIP1 (DAZ interacting zinc finger protein 1)
- ETS1 (ETS proto-oncogene 1, transcription factor)
- FAM171B (family with sequence similarity 171 member B)
- GLI1 (GLI family zinc finger 1)
- GLI3 (GLI family zinc finger 3)
- HIVEP3 (HIVEP zinc finger 3)
- HOXD8 (homeobox D8)
- JAK2 (Janus kinase 2)
- JAZF1 (JAZF zinc finger 1)
- KLF10 (KLF transcription factor 10)
- KLF6 (KLF transcription factor 6)
- LARP6 (La ribonucleoprotein 6, translational regulator)
- LEF1 (lymphoid enhancer binding factor 1)
- MEIS3 (Meis homeobox 3)
- MEIS3P1 (Meis homeobox 3 pseudogene 1)
- MEIS3P2 (Meis homeobox 3 pseudogene 2)
- MID2 (midline 2)
- MLLT11 (MLLT11 transcription factor 7 cofactor)
- NRG1 (neuregulin 1)
- PLAGL1 (PLAG1 like zinc finger 1)
- POU2F2 (POU class 2 homeobox 2)
- RNF14 (ring finger protein 14)
- SMARCA1 (SNF2 related chromatin remodeling ATPase 1)
- TCF19 (transcription factor 19)
- TCF7L1 (transcription factor 7 like 1)
- TGFB1I1 (transforming growth factor beta 1 induced transcript 1)
- TLR3 (toll like receptor 3)
- TNF (tumor necrosis factor)
- TOX (thymocyte selection associated high mobility group box)
- TRPS1 (transcriptional repressor GATA binding 1)
- TSHZ2 (teashirt zinc finger homeobox 2)
- WNT5A (Wnt family member 5A)
- ZFP36L2 (ZFP36 like 2 zinc finger CCCH-type)
- ZHX1 (zinc fingers and homeoboxes 1)
- ZNF618 (zinc finger protein 618)
- ZNF711 (ZFX family zinc finger ZNF711)
